Organism: Homo sapiens
Source: DisGeNET, all sources
Class: Disease or Syndrome

Score below 0.1, mostly text-mined (16):
SIRT1 ALB BGLAP CACNA1A COL1A2 DPYD FGA MIF PPARG SRM TP53 PPARGC1A OTOL1 PPARGC1B MIR34A OC90

Disease: Benign Paroxysmal Positional Vertigo
UMLS: C0155502
